Organism: Saccharomyces cerevisiae S288C
Source: Gene Ontology annotations
Aspect: molecular function
Evidence codes: EXP inferred from experiment; IBA biological aspect of ancestor; IDA direct assay; IEA electronic annotation; IGI genetic interaction; IMP mutant phenotype; RCA reviewed computational analysis

Genes annotated directly (6):
- SLC1: enables, EXP PMID:18154737; EXP PMID:26643989; IDA PMID:9212466; EXP PMID:9401016; 5 more
- LOA1 (lysophosphatidic acid acyltransferase LOA1): enables, EXP PMID:22090344; IEA
- TGL5 (triacylglycerol lipase): enables, IEA
- TGL4 (triacylglycerol lipase): enables, IEA
- ALE1 (lysophospholipid acyltransferase): enables, IGI with SLC1 PMID:17675291; IMP PMID:17675291; IMP PMID:17726007; EXP PMID:17890783; 4 more
- ICT1 (lysophosphatidic acid acyltransferase ICT1): enables, IEA

GO term: 1-acylglycerol-3-phosphate O-acyltransferase activity
Catalysis of the reaction: acyl-CoA + 1-acyl-sn-glycerol-3-phosphate = CoA + 1,2-diacyl-sn-glycerol-3-phosphate.
Identifier: GO:0003841
Synonyms: 1-acyl-sn-glycerol-3-phosphate acyltransferase activity; lysophosphatidate acyltransferase activity
Parent terms: is a acylglycerol O-acyltransferase activity; is a lysophosphatidic acid acyltransferase activity
